Organism: Homo sapiens
Source: miEAA, GO Annotations indirect mature

microRNAs (159):
hsa-let-7a-5p, hsa-miR-1205, hsa-miR-122-5p, hsa-miR-1238-5p, hsa-miR-1249-5p, hsa-miR-125b-5p, hsa-miR-1260b, hsa-miR-1275, hsa-miR-1285-3p, hsa-miR-1286, hsa-miR-1296-3p, hsa-miR-1301-3p, hsa-miR-1302, hsa-miR-133a-3p, hsa-miR-133b, hsa-miR-153-5p, hsa-miR-1587, hsa-miR-17-3p, hsa-miR-184, hsa-miR-185-3p, hsa-miR-185-5p, hsa-miR-18a-3p, hsa-miR-199a-3p, hsa-miR-199b-3p, hsa-miR-19a-3p,
hsa-miR-19b-3p, hsa-miR-218-5p, hsa-miR-221-3p, hsa-miR-222-3p, hsa-miR-23a-3p, hsa-miR-296-3p, hsa-miR-30a-5p, hsa-miR-30c-5p, hsa-miR-3116, hsa-miR-3129-5p, hsa-miR-3135b, hsa-miR-3144-5p, hsa-miR-3176, hsa-miR-3179, hsa-miR-3187-3p, hsa-miR-3187-5p, hsa-miR-3191-3p, hsa-miR-3202, hsa-miR-320a-3p, hsa-miR-324-3p, hsa-miR-326, hsa-miR-328-3p, hsa-miR-330-3p, hsa-miR-330-5p, hsa-miR-338-3p,
hsa-miR-3620-5p, hsa-miR-363-5p, hsa-miR-3652, hsa-miR-3659, hsa-miR-3689d, hsa-miR-369-3p, hsa-miR-378g, hsa-miR-3909, hsa-miR-3922-3p, hsa-miR-3945, hsa-miR-423-3p, hsa-miR-423-5p, hsa-miR-4253, hsa-miR-4254, hsa-miR-4263, hsa-miR-4271, hsa-miR-4298, hsa-miR-4306, hsa-miR-432-3p, hsa-miR-4430, hsa-miR-4436a, hsa-miR-4447, hsa-miR-4472, hsa-miR-4481, hsa-miR-4486,
hsa-miR-4492, hsa-miR-4498, hsa-miR-4505, hsa-miR-4525, hsa-miR-4533, hsa-miR-4534, hsa-miR-4644, hsa-miR-4648, hsa-miR-4650-5p, hsa-miR-4651, hsa-miR-4652-5p, hsa-miR-4656, hsa-miR-4665-5p, hsa-miR-4668-5p, hsa-miR-4675, hsa-miR-4694-3p, hsa-miR-4722-5p, hsa-miR-4723-5p, hsa-miR-4725-3p, hsa-miR-4727-3p, hsa-miR-4731-5p, hsa-miR-4741, hsa-miR-4745-5p, hsa-miR-4747-5p, hsa-miR-4758-5p,
hsa-miR-484, hsa-miR-491-5p, hsa-miR-5000-3p, hsa-miR-5001-5p, hsa-miR-5010-5p, hsa-miR-504-3p, hsa-miR-5189-5p, hsa-miR-5192, hsa-miR-5196-5p, hsa-miR-552-3p, hsa-miR-5698, hsa-miR-576-5p, hsa-miR-5787, hsa-miR-608, hsa-miR-6085, hsa-miR-612, hsa-miR-625-5p, hsa-miR-637, hsa-miR-6515-5p, hsa-miR-6730-5p, hsa-miR-6732-5p, hsa-miR-6745, hsa-miR-6752-5p, hsa-miR-6756-5p, hsa-miR-6758-5p,
hsa-miR-6766-5p, hsa-miR-6780a-3p, hsa-miR-6780b-5p, hsa-miR-6797-5p, hsa-miR-6804-5p, hsa-miR-6810-5p, hsa-miR-6813-5p, hsa-miR-6822-3p, hsa-miR-6829-5p, hsa-miR-6842-5p, hsa-miR-6851-5p, hsa-miR-6852-3p, hsa-miR-6856-5p, hsa-miR-6860, hsa-miR-6862-5p, hsa-miR-6870-5p, hsa-miR-6880-5p, hsa-miR-6894-5p, hsa-miR-7110-5p, hsa-miR-7111-5p, hsa-miR-7154-3p, hsa-miR-762, hsa-miR-764, hsa-miR-765, hsa-miR-766-3p,
hsa-miR-766-5p, hsa-miR-769-5p, hsa-miR-7847-3p, hsa-miR-8077, hsa-miR-873-5p, hsa-miR-877-3p, hsa-miR-92a-2-5p, hsa-miR-92a-3p, hsa-miR-935

microRNA set: pyruvate kinase activity (GO:0004743)
